Compound: DACOMITINIB
Species: Homo sapiens
Database: Probes & Drugs

Targets (19):
- ADORA3 (adenosine A3 receptor): biochemical pActivity 4.68
- ADRA2C (adrenoceptor alpha 2C): biochemical pActivity 4.68
- CHRM1 (cholinergic receptor muscarinic 1): biochemical pActivity 4.96
- DRD2 (dopamine receptor D2): biochemical pActivity 5.1
- EGFR (epidermal growth factor receptor): inhibitor; covalent; biochemical pActivity 8.22; cellular pActivity 7.81; drug target
- ERBB2 (erb-b2 receptor tyrosine kinase 2): inhibitor, antagonist; covalent; biochemical pActivity 7.34; cellular pActivity 7.34
- ERBB4 (erb-b2 receptor tyrosine kinase 4): inhibitor, antagonist; covalent; biochemical pActivity 7.13; cellular pActivity 7.13
- GAK (cyclin G associated kinase): biochemical pActivity 6.78
- JAK3 (Janus kinase 3): biochemical pActivity 5.45; cellular pActivity 5.45
- KCNH2 (potassium voltage-gated channel subfamily H member 2): biochemical pActivity 6.19
- LCK (LCK proto-oncogene, Src family tyrosine kinase): biochemical pActivity 7.03
- MC3R (melanocortin 3 receptor): biochemical pActivity 4.57
- NR1I2 (nuclear receptor subfamily 1 group I member 2): biochemical pActivity 4.58
- PDE4D (phosphodiesterase 4D): biochemical pActivity 4.6
- RIPK2 (receptor interacting serine/threonine kinase 2): biochemical pActivity 6.0
- RIPK3 (receptor interacting serine/threonine kinase 3): biochemical pActivity 5.44
- SLC6A2 (solute carrier family 6 member 2): biochemical pActivity 4.85
- SLC6A3 (solute carrier family 6 member 3): biochemical pActivity 4.82
- SRC (SRC proto-oncogene, non-receptor tyrosine kinase): biochemical pActivity 6.96
